ZNF12 (zinc finger protein 12)
Homo sapiens, ChEA3 tissue library, cervix

Content: genes co-expressed with the factor in samples of this tissue

Co-expressed genes (300):
ZC3H11A, SMAD5, PAXBP1, ZBTB33, RBAK, EFCAB7, PRKAB2, PTAR1, RLIM, PKN2, RNF217, TLCD4-RWDD3, ZKSCAN8, LPGAT1, ZRANB2, RBL2, FHIP2A, AK3P3, ATP5F1AP10, NR2C1, FEM1B, BBX, MKLN1, CEP290, VPS54,
PFKFB2, NOXRED1, YOD1, ZMYM2, RANBP6, GTF2IP14, FAM199X, IBTK, ELK4, CCNYL2, PNISR, FUBP1, DENND11, DYRK2, MYSM1, SRSF11, SRGAP2C, RP11-192M23.1, ZNF248, ADAT2, ACAD11, LRRC58, DYNC1LI2, VCPIP1, RBM26,
ACKR4, PURA, ZBTB41, ZNF449, FBXO9, PRPF39, PLEKHA8, TASOR, CAPRIN2, UBA5, CMTR2, LTN1, TRIM44, PRKAA2, NSD3, TIA1, TRMT13, MTX3, ZZZ3, ZDHHC23, BRWD3, CEP120, GOLGA4, SENP6, XPO4,
MSANTD4, DMXL1, ZXDA, TTC21B, ZNF749, MIB1, CTAGE15, ROCK2, TCERG1, AGGF1, SNX13, HNRNPDL, RBM12B, ARGLU1, SLC16A6P1, RP11-157L3.11, TPP2, NTAN1P2, MIER3, ETAA1, RP11-474D14.2, RMP64, CUL5, LUC7L3, CBR4,
USP45, RP11-536L3.4, SLF1, NUFIP2, CTAGE4, ZBTB34, MED23, ZBTB26, CDH12P2, NBPF8, IMPG1, NKTR, PHF3, C5orf24, ZGRF1, POLI, IGIP, ANAPC4, ZNF260, WDR19, CRYGS, BBS2, ZBTB1, CH17-258A22.4, PANK3,
RIC1, WDR26, KLHL9, SLC5A3, RHOT1, ZFP62, ZNF678, RP11-777F6.3, SKIC3, PHIP, KITLG, DCAF4L2, WWP1, PRKD3, SLC25A27, OGA, SAGE1, MTR, LRP6, JRKL, RANBP3L, ANKIB1, PTPDC1, MFSD8, SMARCAD1,
RP11-241F15.1, SASS6, AC011290.5, ZXDB, CRYBG3, TTC14, WDR11, UHMK1, TEX15, CH17-64J14.4, UACA, ZNF680, LCORL, TRIM33, CACUL1, ZSCAN29, HNRNPU, GOLGA6L9, BNIP2, PRPF40A, SRSF1, CCDC54, HAUS6, GCFC2, SOCS5,
BBS10, CDC7, RB1CC1, MAP3K7, SAMD8, RAD54B, FAM185A, ASB14, FAM185BP, USP47, VN1R83P, RAVER2, PLEKHA8P1, ATL2, C4BPB, CRYZP1, ZSCAN9, HNRNPLL, PIK3C2A, ZNF451, ZFC3H1, RP11-835E18.4, RP11-562I5.2, RP11-326C3.16, PTP4A2P1,
CFAP97, AC006130.4, TMEM65, PRP4K, USP25, KRIT1, TMX2P1, ANKRD20A8P, ZNF148, MTERF3, ZBED5, NANP, BICD1, ALG10B, ARL5A, ZNF700, MAGOH2P, GABPA, LRRC46, AL590762.11, TASOR2, U2SURP, METTL4, PUS7L, PHF6,
ZNF266, CPSF6, RCOR3, GXYLT1, MBLAC2, IFT80, CDYL2, PREPL, RBM45, DNM1L, FBXL4, RP11-266L9.3, RNF169, MATCAP2, LUC7L2, TPR, FAR1, ZNF443, PEX1, ZNF33B, PPP4R3B, PPM1B, MTERF2, TEX56P, FRG1GP,
SLC25A36, RP11-562I5.1, DIS3, YTHDC2, PAIP1P1, EXOC8, MST1L, TTC3, TTC12, KHDC4, EEF1AKMT2, RP11-568G11.4, PMS2P3, KIF21A, VN1R81P, SOS1, STRN, ABCD3, BRWD1, TRIM23, PTCD3, KLHL31, RAB11FIP2, ZNF572, SSX2IP,
NAE1, GOLGB1, FAM13A, COPB1, RP11-474L23.3, MAT2A, SPAST, CAND1, PDIK1L, RP3-405J10.5, ZNF318, ANKRA2, TBCEL, CCP110, FRA10AC1, ATXN7L3B, URI1, CASD1, PHOSPHO2, UBR5, ZMAT3, ZNF207, SECISBP2L, ZNF189, PLK2
